# zonula adherens assembly

Organism: Rattus norvegicus
Source: Gene Ontology annotations
Aspect: biological process
Evidence codes: ISO sequence orthology

Assembly of the zonula adherens, a cell-cell adherens junction which forms a continuous belt near the apex of epithelial cells.

Genes annotated directly (2):
- Abi2 (abl-interactor 2): involved in, ISO
- Dlg5 (discs large MAGUK scaffold protein 5): acts upstream of or within, ISO

Identifier: GO:0045186
Parent terms: is a adherens junction assembly; part of apical junction assembly
